Organism: Canis lupus familiaris
Source: Gene Ontology annotations
Aspect: biological process
Evidence codes: IBA biological aspect of ancestor; IEA electronic annotation

Genes annotated directly (2):
- TERF2 (telomeric repeat binding factor 2): involved in, IBA; IEA
- DCLRE1B (DNA cross-link repair 1B): involved in, IEA

GO term: telomeric loop formation
The process in which linear telomeric DNA is remodeled into duplex loops, by the invasion of a 3' single-stranded overhang into the duplex region.
Identifier: GO:0031627
Synonyms: T loop biosynthesis; T loop formation; t-loop biosynthesis; t-loop formation
Parent terms: is a telomere maintenance
